GO term: positive regulation of male germ cell proliferation
Species: Bos taurus
Database: Gene Ontology annotations
Description: Any process that activates or increases the frequency, rate or extent of male germ cell proliferation.
Identifier: GO:2000256
Parent terms: is a positive regulation of germ cell proliferation; is a positive regulation of reproductive process; is a regulation of male germ cell proliferation
Regulates: positively regulates male germ cell proliferation
Aspect: biological process
Evidence codes: ISS sequence or structural similarity

Genes annotated directly (1):
- CIB1 (calcium and integrin binding 1): involved in, ISS
